adrenergic receptor activity
Mus musculus, Gene Ontology annotations

Combining with epinephrine or norepinephrine and transmitting the signal across the membrane by activating the alpha-subunit of an associated heterotrimeric G-protein complex.

Identifier: GO:0004935
Synonyms: adrenoceptor activity
Parent terms: is a G protein-coupled amine receptor activity
Child terms with annotated genes: alpha-adrenergic receptor activity (6); beta-adrenergic receptor activity (4)
Aspect: molecular function
Evidence codes: IEA electronic annotation; IMP mutant phenotype; ISO sequence orthology; ISS sequence or structural similarity

Genes annotated directly (3):
- Adra2a (adrenergic receptor, alpha 2a): enables, IMP PMID:15218143; IEA
- Adra2b (adrenergic receptor, alpha 2b): enables, IMP PMID:15218143; IEA
- Drd4 (dopamine receptor D4): enables, ISS; IEA; ISO

Genes annotated directly: enables, IEA (7):
Adra2c, Adrb3, Adrb1, Adra1b, Adra1a, Adra1d, Adrb2

Further genes annotated to more specific terms (1):
- Gpr88 (G-protein coupled receptor 88)
